Gene set: HP_DECREASED_T_CELL_ACTIVATION
Species: Homo sapiens
Database: MSigDB 2026.2.Hs, Human Phenotype Ontology
Description: Decreased T cell activation. Decreased or impaired activation of T cells in response to a mitogen, cytokine, chemokine, cellular ligand, or an antigen for which it is specific. [ISBN:0781735149]
Exact source: HP:0005419

Members (9):
- CARMIL2 (capping protein regulator and myosin 1 linker 2)
- CASP8 (caspase 8)
- CD40LG (CD40 ligand)
- EPG5 (ectopic P-granules 5 autophagy tethering factor)
- LEP (leptin)
- LEPR (leptin receptor)
- MAGT1 (magnesium transporter 1)
- RNU4ATAC (RNA, U4atac small nuclear)
- TGFB1 (transforming growth factor beta 1)
